microRNA set: GO0006098 pentose phosphate shunt
Species: Homo sapiens
Database: miEAA, miRWalk GO mature

microRNAs (41):
hsa-let-7b-5p, hsa-let-7e-5p, hsa-miR-1-3p, hsa-miR-106b-3p, hsa-miR-10a-5p, hsa-miR-124-3p, hsa-miR-125a-5p, hsa-miR-1260b, hsa-miR-142-3p, hsa-miR-148b-3p, hsa-miR-149-5p, hsa-miR-15a-5p, hsa-miR-15b-5p, hsa-miR-16-5p, hsa-miR-181a-5p, hsa-miR-191-5p, hsa-miR-192-5p, hsa-miR-193b-3p, hsa-miR-195-5p, hsa-miR-215-5p, hsa-miR-221-3p, hsa-miR-24-3p, hsa-miR-26a-5p, hsa-miR-26b-5p, hsa-miR-30a-5p,
hsa-miR-30c-5p, hsa-miR-30e-5p, hsa-miR-320a-3p, hsa-miR-320b, hsa-miR-331-3p, hsa-miR-335-5p, hsa-miR-339-5p, hsa-miR-34a-5p, hsa-miR-373-3p, hsa-miR-378a-5p, hsa-miR-484, hsa-miR-615-3p, hsa-miR-877-3p, hsa-miR-92a-3p, hsa-miR-92b-3p, hsa-miR-935
